# Gamma cell, Pancreas

Organism: Homo sapiens
Source: CellMarker 2.0
Tissue: Pancreas
Condition: normal

Marker genes (2):
- SST (somatostatin): experiment (PMID 32612268)
- PPY (pancreatic polypeptide): experiment (PMID 33212097, 34620862)

Papers: Flexible experimental designs for valid single-cell RNA-sequencing experiments allowing batch effects correction. Nature communications 2020 (PMID 32612268) | Single-Nucleus and In Situ RNA-Sequencing Reveal Cell Topographies in the Human Pancreas. Gastroenterology 2020 (PMID 33212097) | Efficient and precise single-cell reference atlas mapping with Symphony. Nature communications 2021 (PMID 34620862)
